Lymphoma_Staege08_50genes_UpRegulated_HodgkinlymphvNorm
Homo sapiens, GeneSigDB

Figure 1a. Gene set enrichment analysis (GSEA) of Hodgkin's lymphoma (HL)-cell lines and normal tissues of diverse origin (normal body atlas [NBA]). The top 50 up- and downregulated genes are presented. Up-Regulated Genes

Tissue: Lymphoma
Study organism: Human
Platform: affy_U133A
Source paper: PMID 18400362, Figure1a1

Genes (44):
CHD1L, ZWINT, ABCF1, SNRNP40, UCK2, NME1-NME2, SSRP1, CCND2, IRF4, TCF3, RBBP4, STIP1, SRPRA, WRAP73, CHAF1A, RRP9, BOLA2, SIVA1, RGS14, MRTO4, PML, IL21R, NSD2, TIMELESS, ENO1,
MIR106B, CNOT3, ACLY, CKS1B, PPIH, EMC1, AC026271.3, MCM2, VARS1, RUVBL1, MCM3, CDC45, ILF3, MAP4K1, NCAPH2, BATF, RFC4, USP39, FAS
